Organism: Danio rerio
Source: Gene Ontology annotations
Aspect: molecular function
Evidence codes: IBA biological aspect of ancestor; IDA direct assay; IEA electronic annotation; ISS sequence or structural similarity

Genes annotated directly (7):
- tmem175 (transmembrane protein 175): enables, IEA; ISS
- kcnk5a: enables, IDA PMID:24081451; IEA
- abcc9 (ATP binding cassette subfamily C member 9): contributes to, IBA
- tmem38a (transmembrane protein 38A): enables, IEA; ISS; IBA
- kcnk1b: enables, IDA PMID:27103460; IEA
- pkd2 (polycystic kidney disease 2): enables, IBA
- kcnh3: enables, IDA PMID:24632450

Genes annotated directly: enables, IEA (23):
cngk kcnk10b kcnk12 kcnk12l kcnk15 kcnk20 kcnk2b kcnk3a kcnk3b kcnk4a kcnk4b kcnk6 kcnk7 kcnk9 kcnq1.1 kcnq1.2 kcnq2a kcnq2b kcnq3 kcnq4 kcnq5a kcnq5b s100p

Further genes annotated to more specific terms (89):
grik1a, grik1b, grik2, grik3, grik4, grik5, hcn1, hcn2b, hcn3, hcn4, hcn4l, kcna10a, kcna10b, kcna1a, kcna1b, kcna2a, kcna2b, kcna3a, kcna3b, kcna4, kcna5, kcna7, kcnab1a, kcnab1b, kcnab2a,
kcnab2b, kcnb1, kcnb2a, kcnb2b, kcnc1b, kcnc3a, kcnc3b, kcnd1, kcnd2, kcnd3, kcne4, kcnf1b, kcng2, kcng3, kcng4a, kcng4b, kcnh1a, kcnh1b, kcnh2a, kcnh2b, kcnh4b, kcnh5b, kcnh7a, kcnh7b, kcnh8,
kcnj10a, kcnj10b, kcnj12a, kcnj12b, kcnj14, kcnj15, kcnj16a, kcnj19a, kcnj19b, kcnj1a.1, kcnj1a.2, kcnj1a.3, kcnj1a.4, kcnj1a.6, kcnj20, kcnj2b, kcnj3a, kcnj3b, kcnj4, kcnj5, kcnj6, kcnj9, kcnma1a, kcnmb3, kcnn1a,
kcnn1b, kcnn2, kcnn3, kcnn4, kcnv1, kcnv2a, kcnv2b, pkd2l1, si:ch211-264f5.8, si:ch73-334d15.4, si:dkey-43k4.5, si:rp71-39b20.4, snap25a, snap25b

GO term: potassium channel activity
Enables the energy-independent facilitated diffusion of a potassium ion through a transmembrane aqueous pore or channel.
Identifier: GO:0005267
Parent terms: is a monoatomic cation channel activity; is a potassium ion transmembrane transporter activity
Child terms with annotated genes: voltage-gated potassium channel activity (94); calcium-activated potassium channel activity (9); kainate selective glutamate receptor activity (7); potassium ion leak channel activity (10)
